Organism: Homo sapiens
Source: miEAA, NPInter mature

microRNAs (3):
- hsa-miR-18a-3p
- hsa-miR-18b-5p
- hsa-miR-4735-5p

microRNA set: CYSTM1
